# Interleukin 13 (IL-13)

Organism: Homo sapiens
Source: miEAA, SM2miR mature

microRNAs (10):
- hsa-miR-212-3p
- hsa-miR-203a-3p
- hsa-miR-146b-5p
- hsa-miR-137-3p
- hsa-miR-335-5p
- hsa-miR-7-5p
- hsa-miR-181a-2-3p
- hsa-miR-223-3p
- hsa-miR-375-3p
- hsa-miR-145-5p
